Organism: Rattus norvegicus
Source: Alliance of Genome Resources disease annotations
Evidence codes: IEA electronic annotation

Associated genes (1):
- Slc26a2 (solute carrier family 26 member 2): implicated via orthology, IEA based on SLC26A2 (Hsa)

Disease: spondylolysis
A bone structure disease that involves a defect located in lumbar vertebral column.
Identifier: DOID:2300
Synonyms: Spondylolyses
Parent terms: is a bone structure disease; is a spondylosis
